Organism: Mus musculus
Source: Alliance of Genome Resources disease annotations
Evidence codes: IEA electronic annotation

Associated genes (6):
- Stat3 (signal transducer and activator of transcription 3): implicated via orthology, IEA based on STAT3 (Hsa)
- Eef2 (eukaryotic translation elongation factor 2): marker via orthology, IEA based on EEF2 (Hsa)
- Slc7a5 (solute carrier family 7 (cationic amino acid transporter, y+ system), member 5): marker via orthology, IEA based on SLC7A5 (Hsa)
- Kdm6a (lysine (K)-specific demethylase 6A): marker via orthology, IEA based on KDM6A (Hsa)
- Stat6 (signal transducer and activator of transcription 6): implicated via orthology, IEA based on STAT6 (Hsa)
- Stat4 (signal transducer and activator of transcription 4): implicated via orthology, IEA based on STAT4 (Hsa)

Disease: rectum adenocarcinoma
A rectum cancer that derives from epithelial cells of glandular origin.
Identifier: DOID:1996
Synonyms: rectal adenocarcinoma
Parent terms: is a colorectal adenocarcinoma; is a large intestine adenocarcinoma; is a Rectum Carcinoma
